Organism: Homo sapiens
Source: miEAA, miRPathDB GO Biological process mature

microRNAs (1):
hsa-miR-7-1-3p

microRNA set: lens induction in camera-type eye
